Organism: Mus musculus
Source: miEAA, miRTarBase mature

microRNAs (1):
mmu-miR-34b-5p

microRNA set: Tecr
